Cell type: Cap mesenchymal cell, Kidney, Transcription Factor Wilms Tumor 1
Species: Mus musculus
Database: CellMarker 2.0
Papers: Expansion of the renal capsular stroma, ureteric bud branching defects and cryptorchidism in mice with Wilms tumor 1 gene deletion in the stromal compartment of the developing kidney. The Journal of pathology 2020 (PMID 32715478)
Tissue: Kidney
Condition: Transcription Factor Wilms Tumor 1

Marker genes (3):
- Eya1 (EYA transcriptional coactivator and phosphatase 1): experiment (PMID 32715478)
- Six2 (sine oculis-related homeobox 2): experiment (PMID 32715478)
- Wt1 (WT1 transcription factor): experiment (PMID 32715478)
